myosin phosphatase regulator activity
Canis lupus familiaris, Gene Ontology annotations

Binds to and modulates of the activity of myosin phosphatase.

Identifier: GO:0017020
Parent terms: is a protein phosphatase regulator activity
Aspect: molecular function
Evidence codes: IBA biological aspect of ancestor; IEA electronic annotation

Genes annotated directly (3):
- PPP1R16B (protein phosphatase 1 regulatory subunit 16B): enables, IBA; IEA
- DMPK (DM1 protein kinase): enables, IEA
- PPP1R12C (protein phosphatase 1 regulatory subunit 12C): enables, IBA
